Organism: Gallus gallus
Source: miRDB v6.0
Method: targets predicted by MirTarget, scored from 50 to 100; a score above 80 is most likely real

Predicted targets, score 80 to 90 (205):
ABCC3, ABCG5, ABI1, ADAM22, AGAP1, ANKRD17, ANKRD29, ANKRD9L, AP1AR, APOPT1, ARF1, ARFGEF3, ARHGEF7, ARNTL2, ASPA, ATXN1, BDNF, BEGAIN, BFAR, BGN, BMP2K, BMPR1A, BTBD3, CACNB2, CAMK2D,
CASD1, CCDC88A, CCNG2, CCR2, CDK8, CEMIP, CEMIP2, CENPU, CERKL, CFDP1, CHIC2, CLPX, CNRIP1, COL26A1, COX10, CPEB1, CUBN, CXXC5, CYP2U1, DAD1, DGKE, DIPK2A, DLC1, DMD, DPP6,
DUSP16, E2F3, E2F8, EMP1, EOGT, EPHA10, EPHA5, EPN2, ETNK1, EZH2, FAM126B, FAM222B, FCHO2, FSD1L, FSHB, FST, GALNT1, GLE1, GNB1L, GOLIM4, GPR27, GPR85, GRIA4, GSK3A, HACD3,
HIPK3, HTRA3, ID4, IMPAD1, INPP5B, ITGB8, ITIH3, KCNK7, KDM3B, KHDRBS2, KIAA1958, KIF5B, KLHL31, KPNA3, KPNA5, LGR4, LIFR, LMO3, LOC421965, LOC423752, MAGI3, MAP3K4, MAP7D1, MAPK8, MAPKAPK5,
MARCHF7, MBNL2, MCC, MFAP3L, MITF, MKL2, MMD, MMP13, MOSPD1, MSI1, MTMR10, MTX3, MYEF2, NCAM2, NDUFAF7, NF1, NFASC, NHLRC2, NR5A2, NXNL2, OVOL3, PAK2, PAXBP1, PBRM1, PCTP,
PDXDC1, PENK, PEX2, PIK3R2, PIP5K1B, PLXNB2, PPP2R2A, PPP2R5E, PPP4R1, PPTC7, PRMT1, PROX1, PSMA2, PTH, PUS7L, RAB11A, RAB4A, RAP1B, RBBP7, RBM25, RCAN3, RDH14, RFX6, RGS7BP, RHOF,
RIOK2, RNPC3, RSPH10B, RTKN2, SALL1, SALL3, SAMD8, SCN1A, SCN3A, SEC24A, SEPHS1, SESN3, SGMS1, SHPRH, SLC13A2, SLC19A2, SLC36A4, SLC40A1, SMARCA2, SNAP23, SRP54, SRSF2, SS18L1, STX11, SUCLG2,
TBC1D15, TBL1XR1, TEAD1, TES, TGDS, THSD4, TIGAR, TMCC1, TMEM106B, TMEM230, TMEM271, TMEM55A, TMTC2, TPPP, TRAF3, TRAPPC8, TRIM24, TROVE2, TTPAL, TTYH3, UBE2V1, USP47, VPS35, WSB1, ZBED4,
ZC3H12B, ZNF830, ZNF831, ZNRF2, ZSWIM5

Predicted targets, score 90 to 100 (147):
- ABHD17B (abhydrolase domain containing 17B)
- ABHD17C (abhydrolase domain containing 17C)
- ADAM12 (ADAM metallopeptidase domain 12)
- ADAMTS20 (ADAM metallopeptidase with thrombospondin type 1 motif 20)
- ADAMTS3 (ADAM metallopeptidase with thrombospondin type 1 motif 3)
- AEBP2 (AE binding protein 2)
- ANKMY2 (ankyrin repeat and MYND domain containing 2)
- ANKRD12 (ankyrin repeat domain 12)
- ANKRD50 (ankyrin repeat domain 50)
- ANTXR2 (ANTXR cell adhesion molecule 2)
- ARFIP1 (ADP ribosylation factor interacting protein 1)
- ARVCF (armadillo repeat gene deleted in velocardiofacial syndrome)
- ATAD2B (ATPase family, AAA domain containing 2B)
- ATP1B1 (ATPase Na+/K+ transporting subunit beta 1)
- BBX (BBX, HMG-box containing)
- BZW1 (basic leucine zipper and W2 domains 1)
- C12orf75 (chromosome 12 open reading frame 75)
- C1GALT1 (core 1 synthase, glycoprotein-N-acetylgalactosamine 3-beta-galactosyltransferase 1)
- CAMSAP2 (calmodulin regulated spectrin associated protein family member 2)
- CCDC186 (coiled-coil domain containing 186)
- CCNT2 (cyclin T2)
- CCT5 (chaperonin containing TCP1 subunit 5)
- CD109 (CD109 molecule)
- CD274 (CD274 molecule)
- CDS1 (CDP-diacylglycerol synthase 1)
- CDYL (chromodomain Y-like)
- CERK (ceramide kinase)
- COL4A5 (collagen type IV alpha 5 chain)
- CREB1 (cAMP responsive element binding protein 1)
- CYB5R4 (cytochrome b5 reductase 4)
- DCBLD2 (discoidin, CUB and LCCL domain containing 2)
- DLG5 (discs large MAGUK scaffold protein 5)
- DNAAF9 (dynein axonemal assembly factor 9)
- DYRK2 (dual specificity tyrosine phosphorylation regulated kinase 2)
- EFCAB1 (EF-hand calcium binding domain 1)
- EHMT1 (euchromatic histone lysine methyltransferase 1)
- EIF4EBP1 (eukaryotic translation initiation factor 4E binding protein 1)
- ELOVL5 (ELOVL fatty acid elongase 5)
- ERMP1 (endoplasmic reticulum metallopeptidase 1)
- ERO1B (endoplasmic reticulum oxidoreductase 1 beta)
- FBN1 (fibrillin 1)
- FBN2 (fibrillin 2)
- FBXL3 (F-box and leucine rich repeat protein 3)
- FUT9 (fucosyltransferase 9)
- GABPB1 (GA binding protein transcription factor beta subunit 1)
- GCLC (glutamate-cysteine ligase catalytic subunit)
- GNPDA2 (glucosamine-6-phosphate deaminase 2)
- GRM1 (glutamate metabotropic receptor 1)
- HIF1A (hypoxia inducible factor 1 alpha subunit)
- IPO8 (importin 8)
- IQSEC1 (IQ motif and Sec7 domain 1)
- KCNJ6 (potassium inwardly rectifying channel subfamily J member 6)
- KCNMB2 (potassium calcium-activated channel subfamily M regulatory beta subunit 2)
- KIF13A (kinesin family member 13A)
- KIF14 (kinesin family member 14)
- LMAN1L (lectin, mannose binding 1 like)
- LOC107053870 (translation initiation factor IF-2-like)
- LRCH2 (leucine rich repeats and calponin homology domain containing 2)
- LSM14B (LSM family member 14B)
- MANEA (mannosidase endo-alpha)
- MAP3K13 (mitogen-activated protein kinase kinase kinase 13)
- MAP3K9 (mitogen-activated protein kinase kinase kinase 9)
- MAPK4 (mitogen-activated protein kinase 4)
- MARK1 (microtubule affinity regulating kinase 1)
- MBNL3 (muscleblind like splicing regulator 3)
- MEF2A (myocyte enhancer factor 2A)
- MEGF10 (multiple EGF like domains 10)
- MEGF9 (multiple EGF like domains 9)
- MFN1 (mitofusin 1)
- MFSD6 (major facilitator superfamily domain containing 6)
- MOB4 (MOB family member 4, phocein)
- MSI2 (musashi RNA binding protein 2)
- MYCN (v-myc avian myelocytomatosis viral oncogene neuroblastoma derived homolog)
- MYO1E (myosin IE)
- NAA15 (N(alpha)-acetyltransferase 15, NatA auxiliary subunit)
- NFXL1 (nuclear transcription factor, X-box binding like 1)
- NTNG1 (netrin G1)
- OPTN (optineurin)
- PAFAH1B1 (platelet activating factor acetylhydrolase 1b regulatory subunit 1)
- PBX3 (PBX homeobox 3)
- PCDH7 (protocadherin 7)
- PDE4D (phosphodiesterase 4D)
- PDE7A (phosphodiesterase 7A)
- PHF3 (PHD finger protein 3)
- PHTF2 (putative homeodomain transcription factor 2)
- PIK3CG (phosphatidylinositol-4,5-bisphosphate 3-kinase catalytic subunit gamma)
- PLPPR5 (phospholipid phosphatase related 5)
- PLRG1 (pleiotropic regulator 1)
- PNRC2 (proline rich nuclear receptor coactivator 2)
- POU2F1 (POU class 2 homeobox 1)
- PPFIA1 (PTPRF interacting protein alpha 1)
- PPIP5K2 (diphosphoinositol pentakisphosphate kinase 2)
- PTCH1 (patched 1)
- PTPN9 (protein tyrosine phosphatase, non-receptor type 9)
- PURA (purine rich element binding protein A)
- QKI (QKI, KH domain containing RNA binding)
- RAB11FIP4 (RAB11 family interacting protein 4)
- RAB5A (RAB5A, member RAS oncogene family)
- RASA1 (RAS p21 protein activator 1)
- RASGRP1 (RAS guanyl releasing protein 1)
- RDH10 (retinol dehydrogenase 10 (all-trans))
- ROCK2 (Rho associated coiled-coil containing protein kinase 2)
- RTF1 (RTF1 homolog, Paf1/RNA polymerase II complex component)
- SBF2 (SET binding factor 2)
- SCN8A (sodium voltage-gated channel alpha subunit 8)
- SDF4 (stromal cell derived factor 4)
- SETD5 (SET domain containing 5)
- SETD7 (SET domain containing lysine methyltransferase 7)
- SHANK2 (SH3 and multiple ankyrin repeat domains 2)
- SHISA6 (shisa family member 6)
- SIX5 (SIX homeobox 5)
- SLC12A2 (solute carrier family 12 member 2)
- SLC1A1 (solute carrier family 1 member 1)
- SLC39A10 (solute carrier family 39 member 10)
- SLC4A4 (solute carrier family 4 member 4)
- SNN (stannin)
- SORCS3 (sortilin related VPS10 domain containing receptor 3)
- SPAST (spastin)
- SPATA2 (spermatogenesis associated 2)
- STC1 (stanniocalcin 1)
- STRBP (spermatid perinuclear RNA binding protein)
- STRN3 (striatin 3)
- STX16 (syntaxin 16)
- SYNCRIP (synaptotagmin binding cytoplasmic RNA interacting protein)
- SYNE2 (spectrin repeat containing nuclear envelope protein 2)
- TBC1D12 (TBC1 domain family member 12)
- TET2 (tet methylcytosine dioxygenase 2)
- TFAP4 (transcription factor AP-4)
- THSD7A (thrombospondin type 1 domain containing 7A)
- TMEM263 (transmembrane protein 263)
- TP53INP1 (tumor protein p53 inducible nuclear protein 1)
- TPR (translocated promoter region, nuclear basket protein)
- TSHZ3 (teashirt zinc finger homeobox 3)
- TSPAN17 (tetraspanin 17)
- TTLL7 (tubulin tyrosine ligase like 7)
- UBA2 (ubiquitin like modifier activating enzyme 2)
- UBE2D1 (ubiquitin conjugating enzyme E2 D1)
- UBR3 (ubiquitin protein ligase E3 component n-recognin 3 (putative))
- UBTD2 (ubiquitin domain containing 2)
- WDR5B (WD repeat domain 5B)
- WWTR1 (WW domain containing transcription regulator 1)
- XKR6 (XK related 6)
- ZBTB18 (zinc finger and BTB domain containing 18)
- ZCCHC2 (zinc finger CCHC-type containing 2)
- ZEB1 (zinc finger E-box binding homeobox 1)
- ZFHX3 (zinc finger homeobox 3)
- ZFHX4 (zinc finger homeobox 4)

Transcript models since retired from RefSeq, score 80 or more (291):
XM_015290176 XM_015280450 XM_004941619 XM_015287631 XM_015290878 XM_015299600 XM_015286046 XM_004938814 XM_015292971 XM_015298713 XM_015286883 XM_004943460 XM_422176 XM_015286384 XM_004938282 XM_015275955 XM_015286383 XM_015277149 XM_004946673 XM_015273506 XM_004941185 XM_015276407 XM_015284689 XM_015277315 XM_015288799
XM_015280341 XM_015276330 XM_015296170 XM_015275682 XM_015296182 XM_015279350 XM_015274440 XM_004935577 XM_015289373 XM_015275967 XM_004949283 XM_015287054 XM_015275963 XM_015284841 XM_015274392 XM_015291907 XM_015287892 XM_015296178 XM_015275753 XM_015296314 XM_015296177 XM_015296185 XM_015274425 XM_015296546 XM_015274715
XM_015280286 XM_015274385 XM_015296176 XM_004941933 XM_004943633 XM_004937731 XM_015297371 XM_015292729 XM_015288658 XM_015274407 XM_015294961 XM_015294964 XM_004949280 XM_015280248 XM_015291913 XM_015298628 XM_004939917 XM_015283527 XM_015292444 XM_015295121 XM_015287789 XM_015278253 XM_015291426 XM_015288794 XM_015281576
XM_015287964 XM_015296173 XM_015277147 XM_015279396 XM_015278255 XM_015288956 XM_015281926 XM_015274443 XM_015277159 XM_015289358 XM_015300258 XM_015290295 XM_015277316 XM_015276045 XM_004941184 XM_015284849 XM_004941932 XM_015295846 XM_004937723 XM_004938482 XM_004937965 XM_015300078 XM_015296545 XM_003640755 XM_015282141
XM_015280446 XM_003642990 XM_015288805 XM_015277153 XM_015278249 XM_003641409 XM_015282600 XM_015292530 XM_015283526 XM_015287699 XM_015280448 XM_004944356 XM_015287794 XM_015275736 XM_015295845 XM_015277154 XM_015293465 XM_015293747 XM_004941735 XM_015286163 XM_015279343 XM_015296183 XM_015282905 XM_015275956 XM_015277314
XM_015278245 XM_015284851 XM_004949286 XM_003641410 XM_015274431 XM_421853 XM_015294275 XM_015291052 XM_015279914 XM_015279361 XM_015288813 XM_015277151 XM_001233410 XM_004937253 XM_004949285 XM_004935234 XM_015276406 XM_015280344 XM_015282485 XM_015294188 XM_015285434 XM_015281985 XM_015277148 XM_015297556 XM_015292092
XM_015296168 XM_004937725 XM_015276409 XM_015281927 XM_420414 XM_015280698 XM_004938815 XM_015289356 XM_004941621 XM_015284690 XM_015277155 XM_015280443 XM_015286879 XM_015289468 XM_015299598 XM_015285308 XM_015283621 XM_015278248 XM_004940455 XM_004939307 XM_015291427 XM_015294096 XM_015276224 XM_004945071 XM_015280274
XM_015275146 XM_015286885 XM_015278254 XM_015288439 XM_004944560 XM_015281657 XM_015284853 XM_421376 XM_015294960 XM_015290742 XM_015284325 XM_015278246 XM_426077 XM_015281656 XM_015275147 XM_015273531 XM_015279387 XM_015284847 XM_015286882 XM_416410 XM_004941182 XM_015286888 XM_015284323 XM_015294963 XM_015278247
XM_015293464 XM_015277156 XM_015290497 XM_428938 XM_015280276 XM_015294274 XM_015287792 XM_418657 XM_004949276 XM_015284326 XM_015296172 XM_015284322 XM_015291728 XM_015287791 XM_015276328 XM_423284 XM_015289465 XM_015284324 XM_015284687 XM_015286512 XM_015281398 XM_015276405 XM_004944286 XM_015281305 XM_015279424
XM_015290874 XM_015295865 XM_015293455 XM_015279386 XM_015274411 XM_015294962 XM_015295993 XM_015276408 XM_015284850 XM_015296180 XM_015280445 XM_015275714 XM_004937722 XM_015289372 XM_015277592 XM_015274401 XM_015283900 XM_015275148 XM_015291974 XM_015275834 XM_015275131 XM_004949282 XM_015280285 XM_415853 XM_015290885
XM_015280279 XM_015274396 XM_015292264 XM_015280277 XM_015286886 XM_004935074 XM_015284688 XM_015278509 XM_015288010 XM_015290881 XM_015300547 XM_015286890 XM_015298931 XM_015284320 XM_015289820 XM_004949281 XM_015296167 XM_015277150 XM_015286157 XM_015284848 XM_015287788 XM_015275149 XM_015292023 XM_015300259 XM_004940408
XM_015286887 XM_015290354 XM_015293130 XM_015275735 XM_015296171 XM_015274382 XM_015275962 XM_015275402 XM_015280444 XM_015292730 XM_015276326 XM_015299764 XM_015291424 XM_015283899 XM_015289467 XM_015286513

microRNA: gga-miR-144-3p
